Organism: Homo sapiens
Source: Alliance of Genome Resources disease annotations
Evidence codes: IAGP association of genotype and phenotype

Associated genes (1):
- KRT6C (keratin 6C): implicated, IAGP

Disease: focal or diffuse nonepidermolytic palmoplantar keratoderma
A nonepidermolytic palmoplantar keratoderma characterized by focal or diffuse palmoplantar keratodermas with minor or absent nail changes that has material basis in heterozygous mutation in the KRT6C gene on chromosome 12q13.13.
Identifier: DOID:0111710
Synonyms: autosomal dominant focal non-epidermolytic palmoplantar keratoderma with plantar blistering; PPKNEFD
Parent terms: is a nonepidermolytic palmoplantar keratoderma; is a autosomal dominant disease
